Organism: Escherichia coli K-12
Source: Gene Ontology annotations
Aspect: biological process
Evidence codes: EXP inferred from experiment; IBA biological aspect of ancestor; IDA direct assay; IEA electronic annotation; IMP mutant phenotype; NAS non-traceable author statement

Genes annotated directly (7):
- prs (ribose-phosphate diphosphokinase): involved in, IBA
- purA (adenylosuccinate synthetase): acts upstream of or within, IMP PMID:17012394; IMP PMID:4942450; IMP PMID:9115248 | involved in, IEA
- purD (phosphoribosylamine--glycine ligase): acts upstream of or within, NAS PMID:2182115
- purF (amidophosphoribosyltransferase): acts upstream of or within, IMP PMID:6447689; EXP PMID:7037784; IDA PMID:7037784 | involved in, IBA
- purL (phosphoribosylformylglycinamide synthetase): involved in, IBA; IEA
- purM (phosphoribosylformylglycinamide cyclo-ligase): involved in, IBA
- purU (formyltetrahydrofolate deformylase): involved in, IMP PMID:8226647

Genes annotated directly: involved in, IEA (5):
guaA, purR, purC, guaB, purH

Further genes annotated to more specific terms (39):
hpt nadD nadA ndk atpD atpB apt purB add atpC gpp atpE adk gpt atpA purN nadC guaC purK relA atpH spoT nadB xapA phnN
nadK pncB gmk gsk atpF feaB purE amn fliI nadR nadE purT atpG cyaA

GO term: purine nucleotide biosynthetic process
The chemical reactions and pathways resulting in the formation of a purine nucleotide, a compound consisting of nucleoside (a purine base linked to a deoxyribose or ribose sugar) esterified with a phosphate group at either the 3' or 5'-hydroxyl group of the sugar.
Identifier: GO:0006164
Synonyms: purine nucleotide anabolism; purine nucleotide biosynthesis; purine nucleotide formation; purine nucleotide synthesis
Parent terms: is a purine nucleotide metabolic process; is a nucleotide biosynthetic process; is a purine-containing compound biosynthetic process
Child terms with annotated genes: NADP+ biosynthetic process (1); purine ribonucleotide biosynthetic process (37); NAD+ biosynthetic process (10); purine nucleotide salvage (12)
